ketone body biosynthetic process
Danio rerio, Gene Ontology annotations

The chemical reactions and pathways resulting in the formation of ketone bodies, any one of the three substances: acetoacetate, D-3-hydroxybutyrate (beta-hydroxybutyrate) or acetone. Biosynthesis involves the formation of hydroxymethylglutaryl-CoA, which is cleaved to acetate and acetyl-CoA.

Identifier: GO:0046951
Synonyms: ketogenesis; ketone body anabolism; ketone body biosynthesis; ketone body formation; ketone body synthesis
Parent terms: is a small molecule biosynthetic process; is a fatty acid derivative biosynthetic process
Aspect: biological process
Evidence codes: IBA biological aspect of ancestor; ISS sequence or structural similarity

Genes annotated directly (1):
- hmgcll1 (3-hydroxy-3-methylglutaryl-CoA lyase like 1): involved in, ISS; IBA
